# Prrg4

Organism: Mus musculus
Source: miEAA, NPInter mature

microRNAs (6):
- mmu-miR-145a-3p
- mmu-miR-1958
- mmu-miR-216a-5p
- mmu-miR-433-3p
- mmu-miR-706
- mmu-miR-881-3p
